Organism: Homo sapiens
Source: DisGeNET, all sources
Class: Neoplastic Process

Score 0.1 to 0.3 (4):
APC, DOCK1, STK11, WRN

Score below 0.1, mostly text-mined (22):
CDK9 CDX2 CEACAM5 CEACAM3 CEACAM7 COL1A2 DPYD FLT1 FLT4 FUT4 GUCY2C ING1 LPA EPCAM MET MMP2 MUC2 ABCB1 PLOD1 PSG2 XIST TNFSF13B

Disease: Gastrointestinal carcinoma
UMLS: C0151544
